Organism: Rattus norvegicus
Source: miEAA, GO Annotations indirect mature

microRNAs (2):
rno-miR-203a-3p, rno-miR-30c-1-3p

microRNA set: trophoblast giant cell differentiation (GO:0060707)
